Organism: Homo sapiens
Source: ChEA3 tissue library, other lower GI
Content: genes co-expressed with the factor in samples of this tissue

Co-expressed genes (300):
AC019178.2, OFD1P11Y, RP11-366M4.17, VENTXP3, AC007679.1, RP13-926M18.1, TRAPPC2P2, OR4F5, ABHD17AP4, RP11-428G5.1, RP11-566K19.9, ZNF859P, OR2D3, AC004461.4, DAP3P2, RP11-359I18.1, ADAM1B, TMEM185AP1, RP11-696L21.2, CCDC177, H1-8, RPS26P52, MTCO3P12, AC055733.1, RP11-709A23.2,
POM121L6P, RP11-487I5.4, PRSS44P, CCDC74B, RP11-467L19.8, PRKACG, EMC3-AS1, MROH8, RPS3AP15, RPL22P19, C19orf81, B3GALT1, LRRIQ1, WWOX, FAM209A, TMEM107, CARS2, MTCO2P19, ATF4P1, ATF4P2, CDC20B, HMGB1P39, RP11-534L20.4, ISYNA1, ERCC2,
FAM90A25P, C20orf96, SPATS2, NME7, SDAD1P1, RP11-480G7.2, MAPK8IP2, KDM2B, AC083873.4, RPL26P19, HMG20B, RPL21P54, SPACA9, RP11-15G8.1, IZUMO2, ANKS3, APBB3, AL590762.6, CLBA1, CPAMD8, DACT2, EGFL8, MAGED4, PTGES3L, RAD51C,
SLC27A5, CYB5D2, KLF3P1, CCDC74A, ARIH2OS, RP11-569D9.5, OR8S1, AGER, CCL22, MTND2P38, RP3-449O17.1, NT5DC2, ZNF138, RPL17-C18orf32, AC079781.8, ARHGEF19, TSSK1B, EPB41L2, PPP1R10, CCDC34, SFSWAP, IGDCC3, WDR70, GNB5, RPL32P34,
SEC63P1, BEX3, MAPK9, RPL35P3, DIABLO, TCF3P1, SLC25A42, KB-1980E6.2, RP11-144L1.8, SPOUT1, B3GNT6, RPL7AP60, PRKCG, RNPS1, MORN2, HS3ST1, NUBPL, PPP5D1P, HTR1DP1, VPS35L, USP50, WRAP53, RP11-159H3.1, SDR42E2, RP11-101O6.2,
ZBTB17, INO80B, CDH7, NSA2, THOC5, UMODL1, NPIPB6, RP5-994D16.11, SEZ6L2, RP11-16E18.1, PRPF40B, RP11-555K12.2, HMGN1P38, RP11-345J4.3, RPL35P4, RP11-114H24.4, SAXO4, GTF2F1, RPAIN, SLC38A12, BRD3, MNAT1, ACOT13, RIBC2, RP11-700P18.2,
OVGP1, TJAP1, RPS26P28, SYNPO2L, TMEM91, NRDE2, NABP2, RP11-452D2.2, CACNB3, RBMX2P2, EEF1AKMT1, PPP2R3B, SPTLC1P5, EEF1DP1, PUDPP2, RP11-552E4.3, BORCS5, TASP1, CYCSP45, EMX2, KRTAP5-8, AC002984.2, RPRML, SLC25A41, ZC3H8,
TMA16, RP11-1134I14.2, TMEM161B, PDCD11, CWC25, CD300E, ZCWPW1, CWF19L2, SOX4, ARHGEF15, ING1, KCNJ5, XRCC1, RPS3AP30, KCNE1, RPL6, POLE3, CABYR, FAM86HP, C6orf118, SAA3P, MIP, RPL12P16, PABIR3, AL161905.1,
CAPN12, CDT1, GRK1, RPL4P1, FUT8, RP11-617J18.1, IFT27, MDK, CHEK2, TCOF1, ICAM2, XXBAC-BPG32J3.22, RPL23A, SPRY1, YIPF2, ADGB, DDX19A, RP11-123C21.2, ALG1L13P, ORAI2, SCGB3A1, XRRA1, KCNN1, NMT2, RP11-215A21.2,
ADCK1, CCDC188, RP1-217P22.2, MFSD2A, WDR38, EPOR, CRX, COX19, POLRMT, RP11-449H3.3, MAPDA, TIMM44, BMS1P9, PMS2P4, ST13, MAJIN, KIF6, MRPS18AP1, IQCK, RP11-244J10.1, ZNF716, PROC, TP53, SYT12, ANKRD39,
CCDC102A, ZMAT2, ZFP91-CNTF, GOLGA6D, CTSLP2, AANAT, TCEAL9, POLR2I, CR1L, DYNC1LI1, MYL6B, TCTN1, SYTL4, PUM3, ATP13A1, IQCN, GTF2IRD2, MAD1L1, TMEM145, CZIB, DLEC1, WASH3P, EPO, SLC5A2, DKC1,
KB-1683C8.1, MLST8, SFI1, KIR2DL1, MZT2B, PABPC1P1, CFAP251, DNAAF4, RRP1, TMPRSS11GP, CLDND2, KNOP1, NRGN, IMP4, OR1AB1P, LDOC1, LRRC37A7P, CRTC1, RBM8A, FDXR, FBXL8, PTMA, DHX30, AARD, YIF1B

Transcription factor: ZNF74 (zinc finger protein 74)
